# endophthalmitis

Organism: Danio rerio
Source: Alliance of Genome Resources disease annotations
Evidence codes: IEA electronic annotation

A globe disease that is characterized by inflammation of the inside of the eye.

Associated genes (4):
- ifng1 (interferon gamma 1): marker via orthology, IEA based on Ifng (Rno)
- il1b (interleukin 1, beta): marker via orthology, IEA based on Il1b (Rno)
- tnfa (tumor necrosis factor a (TNF superfamily, member 2)): marker via orthology, IEA based on Tnf (Rno)
- fas (Fas cell surface death receptor): marker via orthology, IEA based on Fas (Rno)

Identifier: DOID:4692
Synonyms: endophthalmitides; infectious endophthalmitis; ophthalmia; ophthalmias
Parent terms: is a globe disease; is a Eye Infections
